Prp19 complex
Sus scrofa, Gene Ontology annotations

A protein complex consisting of Prp19 and associated proteins that is involved in the transition from the precatalytic spliceosome to the activated form that catalyzes step 1 of splicing, and which remains associated with the spliceosome through the second catalytic step. It is widely conserved, found in both yeast and mammals, though the exact composition varies. In S. cerevisiae, it contains Prp19p, Ntc20p, Snt309p, Isy1p, Syf2p, Cwc2p, Prp46p, Clf1p, Cef1p, and Syf1p.

Identifier: GO:0000974
Parent terms: is a protein-containing complex
Aspect: cellular component
Evidence codes: IBA biological aspect of ancestor; IEA electronic annotation

Genes annotated directly (6):
- CDC5L (cell division cycle 5 like): part of, IEA; IBA
- CWC15 (CWC15 spliceosome associated protein homolog): part of, IEA
- U2AF2 (U2 small nuclear RNA auxiliary factor 2): colocalizes with, IEA
- PRPF19 (pre-mRNA processing factor 19): part of, IEA
- HSPA8 (heat shock protein family A (Hsp70) member 8): part of, IEA
- BCAS2 (BCAS2 pre-mRNA processing factor): part of, IBA; IEA

Genes annotated directly: part of, IBA (5):
SYF2 XAB2 CRNKL1 A0A5G2QJP9 ISY1
